# BATRACHOTOXIN

Organism: Homo sapiens
Source: DGIdb

Targets (5):
- SCN10A (sodium voltage-gated channel alpha subunit 10): activator; GuideToPharmacology
- SCN9A (sodium voltage-gated channel alpha subunit 9): activator; GuideToPharmacology
- SCN1A (sodium voltage-gated channel alpha subunit 1): activator; GuideToPharmacology
- SCN8A (sodium voltage-gated channel alpha subunit 8): activator; GuideToPharmacology
- SCN3A (sodium voltage-gated channel alpha subunit 3): activator; GuideToPharmacology
